PRDM11 (PR/SET domain 11) (part 2 of 2)
Homo sapiens, GTRD 20.06

Method: at least one ChIP-seq meta-cluster of the factor in the promoter, -1000 to +100 bp from the transcription start site

Bound genes, continued:
KDM4B, KDM7A, KDM8, KDSR, KDSR-DT, KHDRBS1, KHDRBS2, KHDRBS3, KHK, KIAA0586, KIAA1143, KIAA1586, KIF15, KIF18A, KIF1B, KIF22, KIF23, KIF23-AS1, KIF27, KIF2A, KIF2C, KIF3A, KIF4A, KIFAP3, KIFC1,
KIFC2, KLC2, KLF13, KLF15, KLHL17, KLHL2, KLHL22, KLHL24, KLHL27, KLHL42, KLHL7, KLHL8, KMT2A, KMT2E, KMT5A, KNL1, KPNA1, KPNA3, KPNA5, KPNB1, KPNB1-DT, KRAS, KRI1, KRR1, KRTCAP2,
KSR2, KTI12, KYAT1, L2HGDH, L3HYPDH, L3MBTL3, LACC1, LACTB, LACTB2-AS1, LAMC1, LAP3, LAPTM4A, LARGE2, LAS1L, LATS1, LBR, LCA5L, LCORL, LDHA, LEF1, LEF1-AS1, LEMD2, LENG8, LENG8-AS1, LETM1,
LIAS, LIG3, LIG4, LIN54, LIN7B, LIN9, LINC00327, LINC00336, LINC00467, LINC00471, LINC00662, LINC00665, LINC00680, LINC00847, LINC00869, LINC00881, LINC01003, LINC01359, LINC01431, LINC01465, LINC01547, LINC01569, LINC01607, LINC01703, LINC01816,
LINC01905, LINC02066, LINC02482, LINC02609, LINC02798, LINC02875, LINC02987, LINC03009, LINS1, LIPT2, LIPT2-AS1, LIX1L-AS1, LMAN1, LMBRD2, LMCD1, LMF1, LMF2, LMO2, LMO7, LMO7-AS1, LMTK2, LMTK3, LNCOC1, LNPEP, LNPK,
LNX2, LOC100288637, LOC100289230, LOC100421385, LOC100422317, LOC100507053, LOC100507250, LOC100996437, LOC101928796, LOC102724023, LOC105369147, LOC105370532, LOC105370645, LOC105370947, LOC105371062, LOC105371083, LOC105371734, LOC105372146, LOC105374796, LOC105374971, LOC105376060, LOC105377198, LOC107984643, LOC107984948, LOC107986277,
LOC124900193, LOC124900339, LOC124900375, LOC124900406, LOC124901405, LOC124902108, LOC124902769, LOC124903629, LOC124903667, LOC124903931, LOC124904363, LOC124904403, LOC124904695, LOC124905258, LOC124906381, LOC124907725, LOC780529, LOH12CR2, LONP1, LONP2, LONRF3, LPCAT3, LPGAT1, LPGAT1-AS1, LRCH1,
LRCH3, LRFN2, LRIF1, LRP2BP, LRP3, LRP6, LRP8, LRPAP1, LRRC14, LRRC20, LRRC27, LRRC37A7P, LRRC4, LRRC43, LRRC57, LRRC8A, LRRC8C, LRRC8C-DT, LRRC8D, LRRD1, LRRFIP1, LRRFIP2, LRRIQ3, LSM1, LSM2,
LSM4, LSM7, LSM8, LTBP3, LTBP4, LUC7L2, LUZP1, LYAR, LYPLA1, LYPLAL1, LYRM4, LYSMD3, MACF1, MAD1L1, MAD2L1, MAEA, MAFB, MAGEF1, MAGIX, MAHAC, MALAT1, MALT1, MALT1-AS1, MAN1A2, MAN1B1,
MAN1B1-DT, MAN1C1, MAN2A2, MAN2B2, MANBAL, MAP1LC3B, MAP2K2, MAP2K7, MAP3K11, MAP3K14, MAP3K8, MAP4K1, MAP4K3, MAP4K5, MAP9, MAPK12, MAPK14, MAPK6, MAPK6-DT, MAPK7, MAPK8, MAPK8IP3, MAPKAP1, MAPKAPK3, MAPKAPK5,
MAPKAPK5-AS1, MAPKBP1, MAPRE2, MAPRE3, MARCHF3, MARCHF9, MARF1, MARK3, MARVELD1, MASP1, MAST1, MAST4, MAT2A, MATCAP2, MAVS, MAX, MBD1, MBD2, MBD3, MBD4, MBLAC2, MBNL1, MBNL3, MBTD1, MBTPS1,
MC5R, MCAM, MCAT, MCCC1, MCM2, MCM3AP, MCM4, MCM5, MCM8, MCM9, MCMBP, MCOLN1, MCOLN3, MCPH1, MCPH1-DT, MCRS1, MCUB, MDFIC, MDGA1, MDH1, MDM2, MDN1, MDP1, ME2, MECR,
MED12L, MED13, MED14, MED17, MED20, MED4, MEF2C, MEGF8, MEIS2, MELTF, MELTF-AS1, MEPCE, MESD, MEST, Metazoa_SRP, METTL15, METTL22, METTL23, METTL25, METTL3, METTL6, METTL8, MEX3B, MFSD11, MGA,
MGLL, MGST3, MIA2, MIA2-AS1, MIB1, MIB2, MICAL3, MICOS13, MICU2, MID1, MIDEAS, MIDEAS-AS1, MIGA2, MINCR, MINDY2, MINDY2-DT, MINK1, MIR100HG, MIR122HG, MIR1289-1, MIR129-2, MIR137HG, MIR17HG, MIR3178, MIR345,
MIR3591, MIR3665, MIR3678, MIR3680-1, MIR378D2HG, MIR3912, MIR3913-1, MIR4323, MIR4434, MIR4453HG, MIR4470, MIR4519, MIR4536-1, MIR4733, MIR4734, MIR4754, MIR4757, MIR4795, MIR5696, MIR5700, MIR648, MIR6790, MIR762HG, MIRLET7I, MIRLET7IHG,
MIS18A, MIS18BP1, MISP3, MIXL1, MKLN1, MKNK2, MKRN1, MKS1, MLH3, MLLT3, MLST8, MMACHC, MMADHC, MMP11, MN1, MNS1, MNT, MOB1A, MOB4, MOCS2, MOCS2-DT, MOGS, MOK, MORC2-AS1, MORF4L1,
MORF4L2, MORN1, MORN5, MPC2, MPDU1, MPDU1-AS1, MPHOSPH10P1, MPHOSPH8, MPHOSPH9, MPLKIP, MPP1, MPPE1, MRFAP1L2, MRGBP, MRNIP-DT, MROH1, MRPL12, MRPL14, MRPL17, MRPL19, MRPL24, MRPL34, MRPL36, MRPL40, MRPL40P1,
MRPL45, MRPL49, MRPL53, MRPL54, MRPL57, MRPS15, MRPS18B, MRPS18C, MRPS23, MRPS25, MRPS5P4, MRPS6, MRS2, MRTFA, MRTFB, MSH2, MSL2, MSMO1, MST1, MTCH2, MTCL1, MTDH, MTERF2, MTFMT, MTG1,
MTHFD1, MTHFS, MTHFSD, MTIF3, MTNAP1, MTND1P27, MTR, MTURN, MUS81, MVB12A, MX1, MXD1, MXD4, MXI1, MYBBP1A, MYBL1, MYC, MYCBP, MYCBP2, MYEF2, MYL12-AS1, MYL12A, MYL12B, MYL5, MYLIP,
MYO15B, MYO19, MYO1B, MYO1B-AS1, MYO5A, MYO5C, MYO6, MYO9B, MYPOP, N4BP2, NAA16, NAA20, NAA25, NAA35, NAA38, NAA50P2, NAAA, NAALADL2, NABP1, NADK, NADSYN1, NAE1, NAGK, NALF2, NAMPT,
NAMPT-AS1, NAP1L1, NAP1L4, NAPA, NAPB, NAPEPLD, NAPG, NARF, NARF-AS2, NARS1, NAT10, NAT9, NBEA, NBEAL1, NBN, NBPF1, NBPF11, NBPF12, NBPF3, NBPF9, NBR1, NCAM2, NCAPD3, NCAPH2, NCOA1,
NCOA3, NCOA4, NCOA7, NCR3LG1, NDE1, NDEL1, NDFIP1, NDFIP2, NDFIP2-AS1, NDUFA11, NDUFA12, NDUFA3, NDUFA6, NDUFA6-DT, NDUFA8, NDUFAF1, NDUFAF2, NDUFAF6, NDUFAF7, NDUFB6, NDUFS6, NDUFS7, NDUFV3, NECTIN1, NEDD4,
NEDD4L, NEGR1, NEIL1, NEIL2, NEIL3, NEK1, NEK2-DT, NELFA, NELL1, NEO1, NEUROG2, NF1, NFATC3, NFE2L2, NFIA, NFKBIA, NFKBID, NFRKB, NFU1, NFX1, NFYA, NFYC, NGFR, NGLY1, NHEJ1,
NIBAN3, NINJ1, NIPA2, NIPAL1, NIPAL4, NIPSNAP2, NIT1, NIT2, NKRF, NKX3-1, NLN, NME2, NMNAT2, NMRAL1, NMRK1, NMT2, NMU, NOA1, NOAZFP, NOB1, NOC2L, NOD1, NOL4L, NOL8, NOP14,
NOP53, NOP56, NOS1AP, NPHP1, NPHP4, NPLOC4, NPM1, NPRL3, NQO2, NQO2-AS1, NR1D1, NR1I2, NR3C1, NR4A3, NRBP1, NREP, NRF1, NRG2, NRROS, NRSN2, NRSN2-AS1, NSMCE2, NSMCE3, NSUN2, NSUN3,
NSUN5, NT5C3A, NT5DC3, NT5M, NTHL1, NTN4, NUDCD2, NUDCD3, NUDT16, NUDT16-DT, NUDT17, NUDT18, NUDT3, NUDT4, NUDT6, NUDT7, NUP107, NUP153, NUP210, NUP214, NUP43, NUP50, NUP50-DT, NUP62, NUSAP1,
NXF1, NXPE3, NXT1, OAF, OARD1, OAZ1, OAZ2, OBI1, OBSCN-AS1, OCEL1, OCIAD1, OCRL, ODAD3, ODAD4, ODC1, ODR4, OGFOD2, OGFOD3, OIP5, OMA1, OPA1, OPN3, OR10AE3P, ORAI3, ORC3,
ORMDL1, OSBPL6, OSCAR, OSGEPL1, OSGEPL1-AS1, OSGIN2, OSTF1, OTUD3, OTUD4, OTUD5, OTUD6B, OTUD6B-AS1, OTUD7A, OTUD7B, OXCT1, OXSM, OXTR, P2RX4, P2RY14, P3H1, P3H3, P4HTM, PA2G4, PABIR1, PABIR2,
PACC1, PACS2, PADI2, PAG1, PAIP2, PAK1, PAK2, PALB2, PAM, PAM16, PAPOLA, PAPSS1, PAQR8, PARD6A, PARD6B, PARD6G-AS1, PARK7, PARN, PARP1, PARP12, PARP3, PARP4, PARP6, PARP8, PATL1,
PATL1-DT, PATZ1, PAWRP1, PAXBP1, PBX4, PCAT7, PCBP1, PCBP1-AS1, PCBP2, PCBP4, PCCB, PCDH9, PCDHGB5, PCGF1, PCGF6, PCIF1, PCMT1, PCMTD1, PCNA, PCNX3, PCSK4, PCYOX1, PDCD10, PDCD2L, PDCD5,
PDCL, PDE2A, PDE2A-AS1, PDE4DIP, PDE8A, PDE9A, PDGFD, PDHX, PDIA5, PDIK1L, PDK3, PDLIM5, PDLIM7, PDP1, PDPK1, PDRG1, PDSS1, PDZD11, PDZD7, PER1, PET117, PEX12, PEX14, PEX2, PEX26,
PEX3, PEX6, PFDN2, PFKFB3, PFKFB4, PFN2, PFN4, PGAM1, PGD, PGK1, PGLS, PGLS-DT, PGM1, PGM2, PGM3, PGP, PGRMC2, PHACTR4, PHC3, PHF10, PHF11, PHF12, PHF14, PHF19, PHF20,
PHF7, PHLDA1-AS1, PHLDB1, PHOSPHO1, PHRF1, PHTF2, PI4KB, PIAS2, PIAS3, PIAS4, PIBF1, PIERCE2, PIGC, PIGF, PIGG, PIGH, PIGK, PIGN, PIGP, PIGS, PIGX, PIH1D1, PIK3CA, PIK3CA-DT, PIK3R3,
PINK1, PIP4P2, PIP5K1A, PIP5K1B, PIPOX, PISD, PITPNB, PIWIL4, PJA2, PJVK, PKD2L2, PKIG, PKM, PKMYT1, PLA2G12A, PLA2G15, PLA2G4C, PLA2G7, PLAAT3, PLAG1, PLBD1-AS1, PLBD2, PLCB4, PLCG1, PLCL1,
PLEC, PLEKHA2, PLEKHA3, PLEKHA8, PLEKHA8P1, PLEKHG2, PLEKHH3, PLEKHJ1, PLEKHO1, PLK1, PLK4, PLPP1, PLPP3, PLS1, PLSCR1, PLSCR2, PLXNA2, PLXNC1, PMAIP1, PMP22, PMS1, PMS2CL, PMS2P3, PNISR, PNMA1,
PNMA8B, PNO1, PNP, PNPLA6, PNPLA8, PNRC1, PNRC1-DT, POC1A, POFUT2, POFUT3, POGLUT1, POGLUT3, POLA2, POLD3, POLE, POLE2, POLG2, POLH, POLI, POLN, POLR1A, POLR1B, POLR1H, POLR1HASP, POLR2B,
POLR2C, POLR2F, POLR2G, POLR2H, POLR2I, POLR2J3-UPK3BL2, POLR2J4, POLR2L, POLR2M, POLR3B, POLR3F, POLR3G, POLR3H, POLR3K, POLRMT, POM121, POM121C, POMT1, POP4, POP7, POU2F1, POU2F2, PPA2, PPAN, PPAN-P2RY11,
PPARGC1B, PPCDC, PPCS, PPFIA3, PPHLN1, PPIL6, PPM1H, PPM1K, PPM1K-DT, PPM1L, PPME1, PPP1CB, PPP1R10, PPP1R12B, PPP1R35-AS1, PPP1R37, PPP1R8, PPP2CA, PPP2R3B, PPP2R5A, PPP2R5C, PPP2R5D, PPP3CA, PPP3CA-DT, PPP3R1,
PPP4R1, PPP4R3A, PPP5C, PPP6C, PPP6R1, PPRC1, PPTC7, PPWD1, PRC1, PRCP, PRDM11, PRDM15, PRDM4, PRDM6-AS1, PRDX5, PRDX6, PREB, PRELID3A, PRELID3B, PREPL, PRH1, PRH1-PRR4, PRICKLE1, PRIM1, PRKAR1A,
PRKAR2A, PRKAR2A-AS1, PRKAR2B, PRKCE, PRKCSH, PRKDC, PRKRA, PRKRIP1, PRMT2, PRMT2IP, PRMT3, PRMT9, PRORSD1P, PRPF3, PRPF39, PRPF39-DT, PRPF40B, PRPF8, PRR14L, PRR15, PRR29, PRR3, PRR4, PRRT3, PRTG,
PSAP, PSD, PSEN2, PSIP1, PSMA7, PSMA8, PSMB8, PSMB8-AS1, PSMB9, PSMC4, PSMC5, PSMD12, PSMD3, PSMD6, PSMG2, PSPC1, PSPH, PSTK, PSTPIP2, PTBP1, PTCD3, PTCH1, PTGES2, PTGES2-DT, PTGES3L,
PTGES3L-AARSD1, PTGR2, PTGS1, PTH1R, PTK2B, PTK7, PTP4A1, PTPN20, PTPN23-DT, PTPRA, PTPRD, PTPRD-DT, PTPRG-AS1, PTRHD1, PTS, PTTG1IP, PUDP, PUM1, PUM2, PURA, PURG, PWP1, PXK, PYCR3, PYGB,
PYGL, PYGO1, PYGO2, QRICH1, QSER1, QSOX1, QTGAL, R3HDM2, R3HDM2-DT, RAB10, RAB11FIP3, RAB11FIP5, RAB14, RAB18, RAB1A, RAB1B, RAB20, RAB23, RAB30, RAB30-DT, RAB33B, RAB35, RAB35-AS1, RAB8A, RABEP1,
RABEP2, RABEPK, RABGAP1L, RABGAP1L-DT, RABGGTA, RABIF, RABL2B, RAD21, RAD21-AS1, RAD23A, RAD23B, RAD50, RAD51, RAD51-AS1, RAD51C, RAD52, RAD54B, RAD9A, RAD9B, RADX, RAE1, RAF1, RAG1, RALGAPB, RALGPS1,
RALY, RALYL, RAN, RANBP1, RANBP3, RANBP3-DT, RAPGEF5, RAPGEF6, RAPH1, RARS2, RASL11A, RASL11B, RASSF4, RASSF5, RASSF8-AS1, RAVER1, RBAK, RBAK-RBAKDN, RBBP4, RBBP8, RBCK1, RBL1, RBL2, RBM12, RBM12B,
RBM12B-DT, RBM14, RBM15, RBM15-AS1, RBM26, RBM26-AS1, RBM38, RBM43, RBM47, RBM6, RBM7, RBM8A, RBMX, RBMX2, RBSN, RCBTB2, RCC1, RCC2, RCCD1, RCN3, RCOR1, RCOR2, RDH10, RDH11, RDH13,
RDM1, RDM1P5, RDX, REEP2, REEP4, REEP6, RELA, RELCH, RELL2, REPIN1, REPS2, RER1, RERG, RESF1, RETREG2, RETREG3, REXO2, RFESD, RFX1, RFX2, RFXANK, RFXAP, RGMB-AS1, RGS12, RGS2,
RHBDL1, RHOB, RHOBTB3, RHOF, RHOH, RHOT1, RHPN1, RHPN1-AS1, RIBC2, RIF1, RIIAD1, RILP, RIMKLB, RINL, RIOK1, RIOK2, RIOX2, RLN1, RMDN2, RMDN3, RMI1, RMI2, RMND1, RN7SKP114, RN7SL181P,
RN7SL480P, RN7SL525P, RN7SL774P, RNA5SP146, RNA5SP155, RNASEH2C, RNASET2, RNF123, RNF13, RNF138, RNF139, RNF139-DT, RNF141, RNF144B, RNF145, RNF149, RNF152, RNF167, RNF168, RNF170, RNF187, RNF19B, RNF212, RNF216, RNF220,
RNF32, RNF32-DT, RNF38, RNF40, RNF41, RNF7, RNF8, RNFT2, RNPEP, RNPEPL1, RNU2-17P, RNU6-142P, RNU6-567P, RNU6-677P, RNU6-8, RNU6-873P, RNU6ATAC, RNU6ATAC6P, ROBO3, ROCK2, ROMO1, RPA1, RPA3, RPGRIP1, RPH3A,
RPIA, RPL10, RPL14, RPL19, RPL22, RPL22L1, RPL23AP82, RPL28, RPL30, RPL32, RPL35, RPL36, RPL36AL, RPL6, RPL7, RPL8, RPL9, RPLP0P12, RPN1, RPP30, RPP38, RPP38-DT, RPRD1A, RPRD1B, RPRD2,
RPRM, RPS20, RPS25, RPS27A, RPS3AP49, RPS4X, RPS5, RPS6KA5, RPS6KB1, RPUSD4, RRAGA, RRAGC-DT, RRAS, RRAS2, RRM2B, RRN3P1, RRP1, RRP12, RRP9, RSBN1, RSBN1L, RSL1D1, RSPO3, RSRC1, RSRP1,
RTL10, RTL8A, RTN3, RUBCN, RUNDC1, RUNDC3B, RUNX2, RUNX3, RUSC1, RUVBL2, RWDD1, RWDD2A, RWDD3, RWDD3-DT, RXRB, S100PBP, S1PR1, SACM1L, SAE1, SAFB, SAFB2, SAMD11, SAMHD1, SAMM50, SANBR,
SAP18, SAP30, SAP30-DT, SARAF, SARS1, SART1, SAV1, SAXO1, SAYSD1, SBDSP1, SBNO1, SBNO2, SC5D, SCAANT1, SCAF8, SCAMP1, SCAMP1-AS1, SCAMP5, SCAPER, SCARB2, SCARNA17, SCARNA2, SCCPDH, SCMH1-DT, SCN4B,
SCO2, SCPEP1, SCRIB, SDAD1, SDC1, SDCCAG8, SDHA, SDHAF2, SDHAF3, SDHAP1, SDHAP2, SDHAP3, SDHAP4, SDHB, SDK1, SEC11C, SEC14L1, SEC22C, SEC23B, SEC61B, SEC61G, SEC61G-DT, SECISBP2, SELENOH, SELENOI,
SELENOM, SELENOOLP, SELENOT, SELENOW, SEMA3C, SEMA4B, SEMA6A, SEMA7A, SENP2, SEPHS1, SEPSECS, SEPTIN11, SEPTIN7, SEPTIN7-DT, SEPTIN7P2, SERGEF, SERP1, SERPINB11, SERPINB13, SERPINB5, SERPINB7, SERPINI1, SERTAD1, SESN1, SETBP1,
SETD4, SETX, SF1, SF3A2, SF3B2, SF3B4, SFI1, SFMBT2, SFR1, SFT2D3, SFXN2, SFXN3, SFXN5, SGF29, SGMS1, SGPP1, SGTA, SH2D7, SH3BGR, SH3YL1, SHANK2, SHC4, SHLD3, SHMT1, SIDT2,
SIGLEC15, SIKE1, SIL1, SIN3B, SINHCAF, SIPA1, SIRAL1, SIRAL2, SIRPA, SIRT1, SIRT5, SIRT6, SIRT7, SIX1, SIX5, SKA1, SKA3, SKAP2, SKIC3, SKIL, SKP2, SLAIN1, SLC11A2, SLC12A2, SLC12A2-DT,
SLC14A1, SLC16A1, SLC16A6, SLC17A5, SLC1A4, SLC20A1, SLC20A2, SLC25A11, SLC25A19, SLC25A23, SLC25A24, SLC25A29, SLC25A37, SLC25A38, SLC25A51, SLC26A6, SLC27A3, SLC27A4, SLC29A1, SLC2A11, SLC2A13, SLC2A6, SLC2A8, SLC30A5, SLC35A4,
SLC35A5, SLC35B3, SLC35D1, SLC35E3, SLC35E4, SLC35F2, SLC35F6, SLC37A4, SLC38A12, SLC38A2, SLC38A2-AS1, SLC38A4-AS1, SLC38A9, SLC39A10, SLC39A11, SLC39A13, SLC39A6, SLC39A7, SLC43A3, SLC45A4, SLC46A3, SLC5A3, SLC66A1, SLC66A3, SLC67A2,
SLC6A17, SLC6A6, SLC6A9, SLC75A1, SLC7A5P1, SLC9B1, SLFN11, SLFN12L, SLFN13, SLX4, SMAD2, SMAD3, SMAD4, SMAD5, SMAP2, SMARCA4, SMARCC1, SMARCC2, SMARCD3, SMARCE1, SMC1B, SMC6, SMG1P1, SMG1P3, SMG9,
SMIM14, SMIM14-DT, SMIM19, SMIM7, SMPD2, SMPDL3A, SMTN, SMYD2, SMYD3, SMYD4, SNAI1, SNAI2, SNAP23, SNAP47, SNAPC1, SNAPC3, SND1, SNHG25, SNHG32, SNHG33, SNHG4, SNHG7, SNORA14B, SNORA50C, SNORD104,
SNORD12C, SNORD48, SNORD54, SNORD7, SNRK, SNRNP200, SNRNP25, SNRNP35, SNRNP70, SNRPB2, SNRPF, SNRPF-DT, SNRPG, SNRPN, SNURF, SNX1, SNX10-AS1, SNX12, SNX14, SNX15, SNX16, SNX17, SNX24, SNX3, SNX4,
SOCS2, SOCS2-AS1, SORBS3, SORL1, SOS1, SOX2-OT, SOX6, SOX8, SP140, SP3, SP9, SPACA5, SPAG7, SPAST, SPATA13, SPATA20, SPATA24, SPATA4, SPATA7, SPATS2L, SPC24, SPC25, SPCS1, SPCS2, SPCS3,
SPDL1, SPECC1, SPECC1-DT, SPECC1L, SPECC1L-ADORA2A, SPEN, SPG11, SPHK1, SPIB, SPICE1, SPIN1, SPMIP4, SPOUT1, SPPL2B, SPPL3, SPRED1, SPRING1, SPRTN, SPRY1, SPRYD7, SPTAN1, SPTBN1, SPTLC1, SPTLC2, SPTY2D1,
SRCIN1, SRD5A1, SRD5A3, SRGAP1, SRP54, SRPK1, SRPRB, SRRM1, SRRM2, SRRM2-AS1, SRRM5, SRRT, SRSF1, SRSF10, SRSF2, SRSF3, SRSF5, SRSF6, SS18, SS18L1, SS18L2, SSB, SSBP1, SSBP2, SSBP3,
SSC4D, SSH2, SSNA1, SSR1, SSTR2, SSU72, SSU72-AS1, SSX2IP, ST3GAL1, ST8SIA1, ST8SIA4, STAG1, STAG1-DT, STAMBPL1, STARD10, STARD4, STARD6, STARD7, STAT1, STAT4-AS1, STAU1, STEAP1, STIL, STIM1, STIM2,
STIM2-AS1, STK10, STK32C, STK38, STKLD1, STPG2, STRIP1, STRN, STT3A, STT3A-AS1, STT3B, STX12, STX8, SUCLA2, SUCLA2-AS1, SUCLG1, SUCLG2, SUCLG2-DT, SUCO, SUGCT, SUGP2, SULT6B1, SUMF2, SUMO2, SUPT16H,
SUPT20H, SUPT4H1, SUPT5H, SURF1, SURF2, SURF4, SURF6, SVIL-AS1, SWI5, SWT1, SYBU, SYMPK, SYNE2, SYNE3-AS1, SYNGR4, SYNJ2, SYNM, SYNPO2, SYPL1, SYS1, SYS1-DBNDD2, SYT9, SYVN1, SZRD1, TAB2,
TAC1, TACC3, TAF13, TAF15, TAF1B, TAF1C, TAF1D, TAF4B, TAFA2, TALDO1, TAOK1, TAOK2, TAP1, TARBP1, TARS2, TASOR2, TAT-AS1, TATDN2, TAX1BP3, TBC1D14, TBC1D19, TBC1D2, TBC1D20, TBC1D23, TBC1D25,
TBC1D2B, TBC1D32, TBC1D5, TBCA, TBCB, TBCCD1, TBK1, TBXAS1, TCEA1, TCEANC2, TCF3, TCF4, TCF4-AS1, TCF7L1, TCP11L1, TDH, TDP2, TDRD3, TDRKH, TDRKH-AS1, TECR, TEDC1, TEDC2, Telomerase-vert, TENT4B,
TENT5A, TERC, TES, TESC, TEX14, TEX30, TFAM, TFAP4, TFB2M, TFDP2, TFE3, TFG, TFRC, TGDS, TGFA, TGFB1, TGFB2, TGFB3, TGIF1, TGOLN2, THAP11, THAP12, THAP5, THAP7, THAP7-AS1,
THAP8, THBS3-AS1, THEM6, THNSL1, THOC1, THOC3, THOP1, THRA, THSD4, THUMPD1, THYN1, TIA1, TICRR, TIGD1, TIGD4, TIGD6, TIMM10, TIMM13, TIMM21, TIMM29, TIMM44, TIMM9, TIMP1, TIMP2, TINF2,
TIPIN, TIRAP, TK2, TLCD3B, TLCD4, TLCD4-RWDD3, TLE3, TLE5, TLN2, TM2D3, TM4SF19-AS1, TM7SF3, TM9SF2, TMBIM6, TMCC1, TMCC1-DT, TMCC2, TMCO1, TMED3, TMED4, TMED5, TMED9, TMEM106B, TMEM109-DT, TMEM115,
TMEM127, TMEM129, TMEM131, TMEM141, TMEM143, TMEM14B, TMEM14B-DT, TMEM14C, TMEM14EP, TMEM154, TMEM160, TMEM161B, TMEM161B-DT, TMEM165, TMEM167B, TMEM170A, TMEM170B, TMEM175, TMEM177, TMEM182, TMEM184C, TMEM185A, TMEM191A, TMEM191B, TMEM198,
TMEM198B, TMEM200B, TMEM209, TMEM237, TMEM243, TMEM250, TMEM255B, TMEM30A-DT, TMEM38A, TMEM39A, TMEM43, TMEM44, TMEM52, TMEM59, TMEM59L, TMEM60, TMEM63A, TMEM63B, TMEM65, TMEM69, TMEM87A, TMEM9, TMEM91, TMTC4, TMUB2,
TMX4, TNFAIP3, TNFAIP8, TNFRSF11A, TNFRSF8, TNIP2, TNKS2, TNKS2-DT, TNRC18, TNRC6A, TOLLIP, TOLLIP-DT, TOM1L1, TOMM20, TOMM20L, TOMM40, TOMM5, TOMM7, TOP1, TOR1A, TOR1AIP1, TOR1B, TP53RK, TP53TG1, TPD52,
TPGS1, TPK1, TPM1, TPM3P9, TPMT, TPP2, TPR, TPRA1, TPST1, TPT1, TPTE2-AS1, TPX2, TRA2B, TRADD, TRAF6, TRAM1, TRAM2, TRAM2-AS1, TRAPPC1, TRAPPC13, TRAPPC14, TRAPPC2B, TRAPPC3, TRAPPC4, TRAPPC5,
TRAPPC9, TRERF1, TRIB2, TRIM2, TRIM23, TRIM24, TRIM25, TRIM28, TRIM29, TRIM33, TRIM35, TRIM36, TRIM39, TRIM46, TRIM52, TRIM59, TRIM59-IFT80, TRIM61, TRIM8, TRIM9, TRIT1, TRMO, TRMT11, TRMT112, TRMT1L,
TRMT2A, TRMT44, TRMT6, TRMT61B, TRNAU1AP, TRNT1, TRPC1, TRPM7, TRUB2, TSACC, TSC22D1, TSC22D1-AS1, TSC22D2, TSEN15, TSEN2, TSEN34, TSEN54, TSGA10, TSLIG1, TSLIG3C, TSN, TSPAN10, TSPAN12, TSPAN13, TSPAN3,
TSPAN4, TSPOAP1-AS1, TSSC4, TSTD3, TTC12, TTC12-DT, TTC14, TTC14-DT, TTC21A, TTC21B, TTC24, TTC28-AS1, TTC32, TTI1, TTK, TUBA1B, TUBA4A, TUBB, TUBB2A, TUBB4BP1, TUBB6, TUBD1, TUBG1, TUBG2, TUSC2,
TUT1, TWIST1, TXNDC11, TXNDC15, TXNL1, TXNRD1, TYMP, TYW1B, TYW3, TZMP1, U2AF2, U2SURP, U2SURP-AS1, U4, UBA2, UBA52, UBAC2-AS1, UBAP2, UBE2D4, UBE2E1, UBE2Q2, UBE2S, UBE2V1, UBE2Z, UBE3D,
UBQLN1, UBQLN1-AS1, UBXN2A, UBXN2B, UBXN4, UBXN7, UBXN7-AS1, UCHL1, UCHL1-DT, UCK1, UCKL1, UCP2, UFSP2, UGDH, UGDH-AS1, UGT8, UHMK1, UHRF2, UIMC1, ULK3, UMAD1, UNC45A, UNC50, UNG, UPF1,
UPF2, UQCC1, UQCC2, UQCC5, UQCR10, UQCR11, UQCRB, UQCRC1, URGCP, USB1, USP10, USP11, USP13, USP15, USP21, USP22, USP24, USP28, USP3, USP3-AS1, USP37, USP38, USP38-DT, USP43, USP46,
USP47, USP53, USP6NL-AS1, USP9X, USPL1, UTP14A, UTP18, UTP20, UTP23, UTS2B, UVRAG, UVSSA, VAMP1, VAMP4, VAPA, VAPB, VARS2, VAV3, VAV3-AS1, VCF1, VCPIP1, VCPKMT, VDAC1, VDAC3, VDR,
VGF, VGLL3, VGLL4, VIM, VIM-AS1, VIRMA, VIRMA-DT, VKORC1, VMAC, VOPP1, VPS11, VPS13A, VPS13C, VPS26B, VPS26C, VPS28, VPS29, VPS35L, VPS4B, VPS72, VRK1, VRK2, VRK3, VSNL1, WARS2,
WARS2-AS1, WAS, WASHC4, WASHC5, WASL, WASL-DT, WBP1, WBP4, WDFY2, WDPCP, WDR1, WDR12, WDR13, WDR17, WDR18, WDR19, WDR4, WDR41, WDR43, WDR44, WDR45, WDR47, WDR5, WDR53, WDR55,
WDR59, WDR5B, WDR5B-DT, WDR62, WDR70, WDR77, WDR89, WDR91, WDTC1, WEE1, WEE2-AS1, WFS1, WHAMM, WHRN, WIPF2, WIPI1, WIPI2, WNT10A, WNT2B, WRN, WRNIP1, WWOX, WWP1, XPO5, XPO6,
XPO7, XRCC1, XRCC2, XRCC3, XRCC5, XRCC6, XRRA1, XXYLT1, YARS1, YBEY, YBX1, YEATS4, YIPF2, YJU2B, YPEL3, YPEL3-DT, YPEL5, YTHDC1, YTHDC2, YTHDF3, YWHAE, YWHAQ, YY1AP1, Y_RNA, Z94721.1,
Z99572.1, ZAR1L, ZBED11, ZBED4, ZBED5, ZBED5-AS1, ZBTB1, ZBTB12, ZBTB14, ZBTB17, ZBTB18, ZBTB20, ZBTB25, ZBTB4, ZBTB41, ZBTB42, ZBTB43, ZBTB49, ZBTB7C, ZC2HC1A, ZC2HC1C, ZC3H15, ZC3H8, ZC4H2, ZCCHC10,
ZCCHC12, ZCCHC2, ZCRB1, ZCWPW1, ZDHHC12, ZDHHC16, ZDHHC2, ZDHHC21, ZEB1, ZEB1-AS1, ZFAND3, ZFAND4, ZFAS1, ZFAT, ZFP36L1, ZFP36L2, ZFP64, ZFP69B, ZFP82, ZFPL1, ZFTA, ZFTRAF1, ZFX, ZFX-AS1, ZFYVE21,
ZHX1, ZHX1-C8orf76, ZHX3, ZKSCAN8, ZMAT3, ZMAT5, ZMIZ1, ZMYM1, ZMYM4, ZMYM5, ZMYM6, ZMYND10, ZMYND12, ZNF12, ZNF14, ZNF140, ZNF148, ZNF17, ZNF174, ZNF18, ZNF182, ZNF185, ZNF19, ZNF207, ZNF215,
ZNF227, ZNF248, ZNF25, ZNF25-DT, ZNF252P, ZNF264, ZNF271P, ZNF277, ZNF280B, ZNF281, ZNF286A, ZNF302, ZNF319, ZNF324, ZNF324B, ZNF326, ZNF329, ZNF331, ZNF337-AS1, ZNF33A, ZNF346, ZNF347, ZNF367, ZNF391, ZNF398,
ZNF407-AS1, ZNF41, ZNF410, ZNF416, ZNF420, ZNF428, ZNF43, ZNF451, ZNF460, ZNF460-AS1, ZNF461, ZNF473, ZNF483, ZNF484, ZNF487, ZNF497, ZNF510, ZNF518A, ZNF518B, ZNF524, ZNF526, ZNF532, ZNF540, ZNF542P, ZNF547,
ZNF548, ZNF551, ZNF552, ZNF554, ZNF559, ZNF559-ZNF177, ZNF571, ZNF575, ZNF576, ZNF580, ZNF581, ZNF582, ZNF582-DT, ZNF583, ZNF584, ZNF589, ZNF607, ZNF610, ZNF611, ZNF624, ZNF627, ZNF638, ZNF639, ZNF641, ZNF652-AS1,
ZNF654, ZNF669, ZNF672, ZNF674, ZNF674-AS1, ZNF687-AS1, ZNF688, ZNF692, ZNF692-DT, ZNF701, ZNF709, ZNF710, ZNF713, ZNF717, ZNF721, ZNF74, ZNF740, ZNF747, ZNF747-DT, ZNF761, ZNF766, ZNF767P, ZNF773, ZNF775, ZNF780A,
ZNF780B, ZNF782, ZNF787, ZNF8, ZNF8-DT, ZNF8-ERVK3-1, ZNF816, ZNF816-ZNF321P, ZNF818P, ZNF83, ZNF837, ZNF84-DT, ZNF845, ZNF865, ZNF875, ZNFX1, ZNHIT2, ZNHIT3, ZNRD2, ZRSR2, ZSCAN16-AS1, ZSCAN30, ZSCAN32, ZSCAN5A, ZSCAN5A-AS1,
ZYG11B, ZZZ3
